Gene set: BUDESONIDE
Species: Homo sapiens
Database: Harmonizome dataset DGIdb Drug Targets 2026
Description: A glucocorticoid steroid having a highly oxygenated pregna-1,4-diene structure. It is used mainly in the treatment of asthma and non-infectious rhinitis and for treatment and prevention of nasal polyposis. (Chemical Entities of Biological Interest Ontology, CHEBI_3207)
Link: https://dgidb.org/results?searchType=drug&searchTerms=BUDESONIDE
Set type: drug
Association: protein-drug associations by data aggregation and curation
Measurement: association by data aggregation

Genes (16):
- SUMF1 (sulfatase modifying factor 1)
- ZNF432 (zinc finger protein 432)
- GLCCI1 (glucocorticoid induced 1)
- FCER2 (Fc epsilon receptor II)
- EDN1 (endothelin 1)
- IL10 (interleukin 10)
- IL17A (interleukin 17A)
- CYP3A5 (cytochrome P450 family 3 subfamily A member 5)
- NR3C1 (nuclear receptor subfamily 3 group C member 1)
- NR3C2 (nuclear receptor subfamily 3 group C member 2)
- PGR (progesterone receptor)
- CYP2C9 (cytochrome P450 family 2 subfamily C member 9)
- CYP2C19 (cytochrome P450 family 2 subfamily C member 19)
- CYP1A2 (cytochrome P450 family 1 subfamily A member 2)
- CYP2D6 (cytochrome P450 family 2 subfamily D member 6 (gene/pseudogene))
- CYP3A4 (cytochrome P450 family 3 subfamily A member 4)
